replacement tooth 5V
Danio rerio, Alliance of Genome Resources curated wild-type expression

Ceratobranchial 5 tooth which is the posteriormost tooth in the ventral tooth row. This tooth develops from the dental epithelium  at the position of  primary tooth 5V.

Identifier: ZFA:0005853
Parent terms: is a ceratobranchial 5 replacement  tooth; part of ventral tooth row
Aspect: zebrafish anatomy

Genes expressed here (1):
- dkk1b (dickkopf WNT signaling pathway inhibitor 1b): (Larval:Day 6, RNA in situ) PMID:25339911
